Gene set: CNGA3
Species: Homo sapiens
Database: Enrichr library BioPlex 2017
Set type: proteins that physically interact with the named protein or belong to its complex
Resource: http://bioplex.hms.harvard.edu/

Genes (24):
- ABCB9 (ATP binding cassette subfamily B member 9)
- ACBD5 (acyl-CoA binding domain containing 5)
- ACVR2B (activin A receptor type 2B)
- ADCY3 (adenylate cyclase 3)
- ANKLE2 (ankyrin repeat and LEM domain containing 2)
- ATL2 (atlastin GTPase 2)
- ATL3 (atlastin GTPase 3)
- ATP2A3 (ATPase sarcoplasmic/endoplasmic reticulum Ca2+ transporting 3)
- C2CD2L (C2CD2 like)
- COMMD3 (COMM domain containing 3)
- GHDC (GH3 domain containing)
- LNPK (lunapark, ER junction formation factor)
- LTAP1 (lipid transport auxiliary protein 1)
- MUL1 (mitochondrial E3 ubiquitin protein ligase 1)
- PDZD8 (PDZ domain containing 8)
- PKD2 (polycystin 2, transient receptor potential cation channel)
- RAB6B (RAB6B, member RAS oncogene family)
- SEMG1 (semenogelin 1)
- SEMG2 (semenogelin 2)
- SNX14 (sorting nexin 14)
- STX5 (syntaxin 5)
- TMX2 (thioredoxin related transmembrane protein 2)
- VPS52 (VPS52 subunit of GARP complex)
- ZMYM3 (zinc finger MYM-type containing 3)
